# negative regulation of immune response

Organism: Homo sapiens
Source: miEAA, miRPathDB GO Biological process mature

microRNAs (1):
hsa-miR-29b-3p
